Organism: Homo sapiens
Source: miEAA, GO Annotations indirect mature

microRNAs (58):
hsa-let-7a-5p, hsa-let-7b-5p, hsa-let-7c-5p, hsa-let-7d-5p, hsa-let-7e-5p, hsa-let-7f-5p, hsa-let-7g-5p, hsa-let-7i-5p, hsa-miR-1207-5p, hsa-miR-1225-5p, hsa-miR-1228-5p, hsa-miR-1253, hsa-miR-1303, hsa-miR-1305, hsa-miR-148a-3p, hsa-miR-148b-3p, hsa-miR-152-3p, hsa-miR-1909-3p, hsa-miR-22-3p, hsa-miR-25-5p, hsa-miR-26b-5p, hsa-miR-29b-2-5p, hsa-miR-302c-3p, hsa-miR-30a-3p, hsa-miR-30d-3p,
hsa-miR-30e-3p, hsa-miR-3140-3p, hsa-miR-3180, hsa-miR-3180-3p, hsa-miR-3196, hsa-miR-335-3p, hsa-miR-335-5p, hsa-miR-342-5p, hsa-miR-3927-3p, hsa-miR-4276, hsa-miR-4458, hsa-miR-4500, hsa-miR-4502, hsa-miR-4517, hsa-miR-4650-3p, hsa-miR-4763-3p, hsa-miR-4781-5p, hsa-miR-486-3p, hsa-miR-4999-3p, hsa-miR-520f-3p, hsa-miR-615-3p, hsa-miR-658, hsa-miR-6721-5p, hsa-miR-6722-3p, hsa-miR-6770-5p,
hsa-miR-6816-5p, hsa-miR-6823-5p, hsa-miR-6831-5p, hsa-miR-6866-5p, hsa-miR-7-5p, hsa-miR-877-5p, hsa-miR-9-5p, hsa-miR-98-5p

microRNA set: galactose binding (GO:0005534)
